GO term: epinephrine binding
Species: Bos taurus
Database: Gene Ontology annotations
Description: Binding to epinephrine, a hormone produced by the medulla of the adrenal glands that increases heart activity, improves the power and prolongs the action of muscles, and increases the rate and depth of breathing. It is synthesized by the methylation of norepinephrine.
Identifier: GO:0051379
Synonyms: adrenaline binding
Parent terms: is a hormone binding; is a cation binding; is a catecholamine binding
Aspect: molecular function
Evidence codes: IBA biological aspect of ancestor; IEA electronic annotation

Genes annotated directly (5):
- ADRA2A (adrenoceptor alpha 2A): enables, IBA; IEA
- ADRA2B (adrenoceptor alpha 2B): enables, IBA; IEA
- ADRA2C (adrenoceptor alpha 2C): enables, IBA
- ADRB3 (adrenoceptor beta 3): enables, IBA
- DRD4 (dopamine receptor D4): enables, IEA
